AGMAT (Homo sapiens): relations recorded in curated interaction databases

AGMAT interacts with ABLIM3 (BioGRID) [PMID 33961781]; ACAD9 (IntAct/BioGRID) [PMID 28514442]; ARMC8 (BioGRID) [PMID 33961781]; B3GALNT2 (BioGRID) [PMID 26186194]; BNIP1 (IntAct/BioGRID) [PMID 27173435]; BTBD1 (IntAct/BioGRID) [PMID 28514442]; CLPX (BioGRID) [PMID 26186194]; CYP24A1 (BioGRID) [PMID 33961781]; DBT (BioGRID) [PMID 33961781]; DCX (BioGRID) [PMID 33961781]; DPF3 (IntAct/BioGRID) [PMID 26186194, 28514442, 33961781]; ELAVL1 (BioGRID) [PMID 19322201]; FAM107A (BioGRID) [PMID 28604741]; FAM50B (BioGRID) [PMID 22939629]; FDPS (BioGRID) [PMID 31536960]; FNTA (BioGRID) [PMID 33961781]; GID8 (BioGRID) [PMID 33961781]; GPX1 (BioGRID) [PMID 31536960]; HARS2 (BioGRID) [PMID 33961781]; HERC1 (BioGRID) [PMID 33961781]; ITGAV (IntAct/BioGRID) [PMID 27173435]; LNX1 (BioGRID) [PMID 29121065]; MCAT (BioGRID) [PMID 22939629]; MINDY4 (IntAct/BioGRID) [PMID 27173435]; NONO (BioGRID) [PMID 22939629].
AGMAT interacts with POLD3 (BioGRID) [PMID 33961781]; RMDN3 (BioGRID) [PMID 33961781]; RMND5A (BioGRID) [PMID 26186194]; SART3 (BioGRID) [PMID 22939629]; SERPINH1 (BioGRID) [PMID 22939629]; SF3B3 (BioGRID) [PMID 22939629]; SF3B5 (BioGRID) [PMID 22939629]; SNRPA (BioGRID) [PMID 22939629]; SNX27 (BioGRID) [PMID 34315543]; SPARC (BioGRID) [PMID 31536960]; SRSF11 (BioGRID) [PMID 22939629]; TPD52L1 (BioGRID) [PMID 33961781]; TRIM56 (IntAct/BioGRID) [PMID 27173435]; TSEN15 (BioGRID) [PMID 33961781]; UBR1 (BioGRID) [PMID 33961781]; UGGT2 (IntAct/BioGRID) [PMID 27173435]; WDR5 (IntAct/BioGRID) [PMID 27173435, 33022573]; YIPF1 (BioGRID) [PMID 33961781]; ZRANB1 (BioGRID) [PMID 35944360].